AHRR (aryl hydrocarbon receptor repressor)
Homo sapiens, ChEA3 tissue library, heart

Content: genes co-expressed with the factor in samples of this tissue

Co-expressed genes (299):
PRR15, AXL, FBN1, PLAT, LOXL2, GPRC5A, MYH9, MICAL2, DOK1, COL4A2, ABCA1, QSOX1, AC098614.2, MSC, DAGLB, SLC6A4, SLC1A1, STX1A, PLOD1, GSDME, ALCAM, TNFRSF10B, AFAP1, TWF1, LGALS1,
TRAM2, PXDN, IFNE, CFAP300, ALDH1A3, GGN, LXN, SLC9D1, PTGIS, KISS1, TPBG, ANKRD26P1, LOXL3, SERPINA9, ITGA3, NTM, AC004231.7, CCN2, COL5A2, ANKRD13A, P4HB, VASN, SERINC2, FRMD6, NT5E,
PAPPA, CERCAM, COL8A1, ANXA10, RAB36, TSPAN8, CYP24A1, COL1A2, MMP14, EVA1A, SERPINE1, MYOF, PNMA2, ANGPTL4, PPP1R18, COL1A1, AMOTL2, HSPG2, TWSG1, CMKLR2, NTN4, CHIC2, MEX3B, LRP1, ANXA1,
GPR150, OR2W3, TOX2, ADAM9, IL1B, SLC7A11, ARHGEF2, CBLN3, ITGB1, AK8, ASAP2, TGFBI, PKD2, FKBP10, SMAD3, DDR2, PTX3, IRAK1, ATP8B1, GLIS1, LRRC71, VAX2, PLXNB2, FGF2, TSSK6,
FN1, ERFE, COL5A1, PNLDC1, CEMIP, XPO6, CTD-2228K2.1, APMAP, RP11-339B21.8, SPOCK1, RFX8, IGF2R, SEMA3C, NGF, NIBAN2, TM9SF1, FANK1, PHLDA1, GDF15, SEC61A1, DAW1, CDKN1A, SUMF2, CCK, KIRREL1,
IL1A, ANXA2, UBE2Z, RP11-187C18.3, WFDC3, AP2S1, PRKCA, XPC, EXT2, FOXL2, ESYT1, SGTB, CDC42EP1, DKK1, SLC35E4, MYO1B, SH3RF1, EDA2R, RP11-1166P10.1, SLFN5, SLC2A10, LURAP1L, SLC12A8, GALNT5, KSR1,
SEL1L3, ADAMTS14, TMSB10, TNFRSF10D, SDHDP6, IFNWP19, CSGALNACT2, SUSD2, SLC25A43, NLRP1, AC112198.1, CDC42EP2, CST2, SH3BGRL3, LINC00933, TRIM25, STC2, EDIL3, GJD3, TSSK5P, PRSS23, MRC2, GNG12, GCKR, SHC1,
KRT81, BMP6, PLOD3, PAMR1, LRRC15, SURF4, ETHE1, CEP170P1, DACT2, CD44, ITGA2, TES, MCFD2, GPR158, EDEM1, THBS2, SHISAL1, THEM5, HMCN1, MAN1B1, PDLIM2, STAT1, RP11-564D11.3, COL4A1, RP11-295K3.1,
RTN4, FAM194C, GKN2, PSMD4P1, VIM, DRP2, CNTNAP1, ANXA5, TXNRD1, EMP3, TSPAN5, PPP4R4, FAS, ASPDH, SLC4A7, KRT86, SHC3, YIPF5, RNPEP, SLC35B3, ADORA2B, RND3, RP11-331F4.4, EXT1, IGFBP6,
ATP8B2, ATP10D, CLSTN1, TRIB3, GPX8, FAM24B, VGLL3, NAGLU, SGPP1, EHD2, MINPP1, ECE1, ACTN4, ELOVL1, MARCHF10, LYPD1, SEMA4F, EGFR, FBLN2, SNX33, ABL1, CRIM1, PLCXD2, TOR1A, SESN2,
MOV10L1, ABC13-48559800H2.1, CEP170B, RAP1GDS1, APH1B, DCTD, SPATA9, SLAMF9, RECK, RCN3, TRPA1, ITGB5, ALDH18A1, SRGN, PSG5, SYDE1, YY2, CD99, VOPP1, IGFBP4, GALNT2, IKBIP, HEG1, SLC38A10, AK5,
AGRN, GLIS3, PLIN3, TSPAN4, IGFBP3, SLC38A2, FNBP1, BAX, MARVELD1, NIPAL3, ZNF469, PRAF2, MTHFD1L, ATP13A3, HDLBP, RRBP1, C17orf100, HSD17B1P1, PAPPA2, SIM2, MXRA8, KCTD16, THBS1, LRP10
